auditory behavior
Drosophila melanogaster, Gene Ontology annotations

The behavior of an organism in response to a sound.

Identifier: GO:0031223
Synonyms: auditory behaviour; behavioral response to sound; behavioural response to sound
Parent terms: is a mechanosensory behavior; part of response to auditory stimulus
Aspect: biological process
Evidence codes: IMP mutant phenotype

Genes annotated directly (2):
- btv (beethoven): involved in, IMP PMID:9405700
- Root (Rootletin): involved in, IMP PMID:26140210
